Organism: Homo sapiens
Source: miEAA, miRTarBase mature

microRNAs (8):
hsa-miR-1295b-5p, hsa-miR-184, hsa-miR-1912-3p, hsa-miR-4804-5p, hsa-miR-500b-3p, hsa-miR-5090, hsa-miR-6775-5p, hsa-miR-744-5p

microRNA set: OPRD1
